Gene set: PA stimulation group
Species: Homo sapiens
Database: Enrichr library Enrichr Users Contributed Lists 2020
Set type: gene lists contributed by users
Resource: https://maayanlab.cloud/Enrichr

Genes (91):
ACOT1 ACOT2 ALG12 AMPD3 ATF3 ATF6 BTG1 BTG2 CASP4 CASP5 CCL5 CDKN1A CEP85L CREB5 CRELD2 CXCL10 CYB5R1 DDIT3 DHRS9 DNAJB9 DPEP2 DTHD1 DUSP4 EDA2R EREG
ESD ETS2 F3 FAM171B FKBP11 FOSL1 GADD45A GLA GNL3 GSTO1 HECTD2 HERPUD1 HMOX1 HSPA1B HSPA5 HYOU1 IFRD1 IL23A IL6 IMPACT JUN KLF4 LCN2 LHFPL2 LY96
MANF MDM2 MMP13 NABP1 NAPB NAV3 NOL8 NOXRED1 NR1D1 NR1D2 NR4A1 NUCB2 PDIA4 PLAUR PLCXD2 PLK2 PPP1R15A PROCR PTGS2 PVR RPL6 RPPH1 RSAD2 SAT1 SDF2L1
SESN2 SLC16A10 SLC35B1 SLC38A7 SLC3A2 SLC7A11 SNHG5 SQSTM1 SRXN1 TAF4B TANC2 TGIF1 TMEM74 TNFRSF12A TRIB3 ZBTB10
